Organism: Homo sapiens
Source: Enrichr library MAGMA Drugs and Diseases
Set type: genes mapped to variants associated with a trait
Resource: https://github.com/nybell/drugsets/tree/main/DATA/GENESETS

Genes (50):
ADRM1, AR, NFE2L2, PRB2, PSMA1, PSMA2, PSMA3, PSMA4, PSMA5, PSMA6, PSMA7, PSMA8, PSMB1, PSMB10, PSMB11, PSMB2, PSMB3, PSMB4, PSMB5, PSMB6, PSMB7, PSMB8, PSMB9, PSMC1, PSMC2,
PSMC3, PSMC3IP, PSMC4, PSMC5, PSMC6, PSMD1, PSMD10, PSMD11, PSMD12, PSMD13, PSMD14, PSMD2, PSMD3, PSMD4, PSMD5, PSMD6, PSMD7, PSMD8, PSMD9, PSME1, PSME2, PSME3, PSME4, PSMF1, SEM1

Set: Carfilzomib
